Organism: Homo sapiens
Source: ChEA3 tissue library, prostate
Content: genes co-expressed with the factor in samples of this tissue

Co-expressed genes (300):
AP3M1, VIRMA, NRP1, FAM149B1, ASAH2B, CCNY, PHKA1, ZNF304, ZNF28, ZNF134, ANXA7, ZNF17, ZNF252P, AQR, ZNF41, ARHGAP29, POLR3A, CLCN4, ZNF12, ECD, CUL2, KRT81, ADO, NFE2L3, IQCJ,
ERGIC2, WDR89, CLTRN, CHIC1, CHM, TEX2, CHML, RP4-742C19.12, SAMD8, VTI1B, UPRT, KLHL42, COL13A1, AP5M1, ZNF627, CDC27, CUL4B, FAM120C, CALB1, ZNF525, ZBTB33, NEFL, NBN, FUT8, PRKAR1A,
ZNF260, RLIM, RPE65, MSANTD4, SIPA1L1, KLHL20, NIPA1, SYT9, PPARG, TBC1D5, ZNF45, RNF182, PSMD4P1, CSTF2T, SLC39A9, PARG, SEC24C, ACOX1, IL37, PALS1, DDX6, PSEN1, SLC35F2, CPNE3, SLC9A7,
GRPR, FRMD3, EIF4EBP2, NEU2, SLC25A30, EPB41L3, ZNF365, PHF6, GRPEL2, EXOC5, ZNF81, MED23, INTS2, DCUN1D1, ZBTB1, ZNF772, LYSMD3, ZNF286A, MTNAP1, ERCC6, APPBP2, STAU2, PPEF2, UBE4A, RBAK,
ZNF770, ZNF248, NRIP1, NOX5, PHKA1P1, FZD8, ZMYM4, ZNF776, ZNF510, ZNF805, VPS26C, PTK2, OPRL1, YWHAZ, CLOCK, NSF, PARP4, TFAM, INTS8, ZNF823, SIX4, SYT16, GSK3B, NANP, ZNF799,
RAC1P2, RP11-441M10.1, VCL, KAT6B, MBTPS2, NFU1P2, PDE1C, ZNF184, RRM2B, FBXW11, PODXL, SLC16A9, OSGIN2, VAMP7, CCNT1, RP11-275A14.1, KTN1, VCF1, VCPIP1, APOBEC3C, UBTD2, SUCO, SYNJ1, RASSF8, CFAP418,
POLR2B, SERPIND1, KCNMA1, LRRC37A16P, PIK3C2A, ZNF256, RP11-373A6.1, JADE3, RP11-281P11.1, MAP4K4, RP4-535B20.2, KLHDC10, SOCS4, ZNF699, LMAN1, RAP2A, ATMIN, CLCN3, ZNF845, LNPK, GBE1, CTDSPL2, RBM12B, TAF9B, SHISA3,
KPNA1, RP11-564P9.1, ZNF468, ZNF543, POLR3B, ZNF484, ZNF658B, SMURF2, P4HA1, PDCD6IP, MACIR, SLC5A3, ZNF547, VPS8, SLC9A6, USP9X, TOMM70, PPP4R2, KRTAP4-9, TRHDE, NSD1, FAM199X, CPEB4, DIP2B, KRT87P,
PIGN, G3BP1, CLTC, PLXNA4, RP11-193H5.8, CLINT1, TAF2, GSPT2, MED6, SIRT1, SAR1A, KIAA0586, DKK1, PRKAA1, C2CD2, TUBAP1, CEP170, ASAH2, DPF3, ZNF449, MPRIP, BLTP3B, RBBP9, C21orf91, TSPEAR,
NAA50, AL135791.1, RP2, INHBB, NFYA, CTC-359D24.3, WDR7, ATP7A, SLC30A6, ZNF420, USP12, SP3, ASB7, KIFBP, ZNF792, NAA30, RAB22A, CALM1, EXD2, RINT1, VPS41, STYX, NEK4, SOCS6, CNOT1,
TP53RK, RRAGB, WASHC4, VN1R108P, CENPL, SGPP1, CTB-47B8.5, HDAC8, MAX, ADGRF5P1, ITGB1, PSMD12, ANKIB1, RPL26P3, DNAJC9, ZNF780A, HERC2P3, CFAP20DC, HDHD2, KLHL7, LAMP2, ATG16L1, RPS6KB1, REEP3, GPAM,
SCN8A, ZNF254, TRBV29OR9-2, RAD54B, MID2, ZC2HC1A, LPAR1, OR10J3, ST3GAL1, PCDHA12, RPS24, ZNF441, MAN1A1, OSBPL1A, ABLIM3, RBM27, SNAPC1, VEZF1, NR1D2, SPIRE1, RANBP6, NGEF, RP11-1046B16.1, ADAMTS20, TRMT5

Transcription factor: ZNF175 (zinc finger protein 175)
